# RELB (RELB proto-oncogene, NF-kB subunit)

Organism: Homo sapiens
Source: ChEA3 tissue library, circulatory
Content: genes co-expressed with the factor in samples of this tissue

Co-expressed genes (300):
TRMT61A, NFKB2, PDRG1, ZNF408, EBI3, ADRM1, EMC9, NFKBIB, DDX27, HOXB9, MAPK8IP2, NOP2, YDJC, RPL8, PRICKLE3, CLUH, KPTN, ARHGAP39, CELSR3, ZNF593, MTG2, RRP1, NSUN5, GRB7, GPKOW,
GALR2, RRP9, SFN, DNTTIP1, KIRREL2, C19orf48P, CCNO, PDCD2L, H2AB2, DHDH, TIMM17B, HOXC13, ZNF296, ATXN7L2, LBX1, SNX8, HES6, PRSS22, CHRM4, PFN1, GUCA1B, GALNT14, TNNT1, DNAAF3, COL26A1,
ARHGEF16, SLCO4A1, RPS6KA1, C19orf33, ZNF335, ASPNAT, MRGBP, OGFR, CYP27B1, CITED4, FAM209A, RHBDD2, DUSP9, UTP4, CAMSAP3, MST1R, MCIDAS, HSD17B10, LSR, NOC2L, HKDC1, BAIAP2L1, DBNDD2, PHF21B, BRD9,
WFDC2, FBXO41, ACD, ZNF707, BRSK2, CLDN1, NEUROG2, EEF1A2, ENTR1, BCL7B, HMSD, RNF126, SLC3A2, SURF2, DDN, PRR22, TRAF2, MATN4, PDZK1IP1, TIGD3, PPP1R16A, NOC4L, FAM110A, ENTPD2, SLC66A1,
APC2, USP11, FBXL6, CTNNBL1, HSPBP1, DPH1, F12, OR2B6, EXOC3, CHD5, PADI2, ZNF787, FAM169A, H2AB3, EVPL, CYC1, PQBP1, CCDC137, LRRN4, CDRT15P10, FAM241B, MAD2L2, RTN4R, PLEKHG4B, RHOF,
BOP1, PEMT, FBXO17, SMYD5, TRAF4, CRYBG2, SYNGR3, C19orf25, PHC2, CCDC22, WWC1, DOHH, ITPA, KCTD14, RP11-392E22.9, RAB19, MYBBP1A, RCE1, RP1-34B20.4, LHX1, ZNF777, CD70, COCH, NELFCD, NUP210,
SPINT2, MAPK8IP1, TMEM40, PEX16, MT1E, RHEBL1, GRK6, KRT18, UBE2J2, TTC9B, CCDC9, LAGE3, TERT, TOP1MT, KRT8, KISS1R, TNFAIP2, HORMAD1, IRX2-DT, SMOX, PPFIA3, C1QL4, PDZD4, MECR, MANEAL,
GET4, RNPS1, OTX1, PROC, SPOUT1, SMKR1, LAMB3, CSPG5, PUS1, SYP, GJB3, ELK1, CYBA, IGFL1, VSTM1, TRIP10, PRPF31, EIF6, KLHDC4, TMEM151A, SDF2L1, C7orf57, LCN2, S100A2, ZIC2,
GPATCH3, RAP1GAP, CHMP1A, MT2A, CTU2, CLPSL2, ATAD3A, KPNA7, IMP4, BSG, GRIN2C, TMIE, DKC1, NSUN2, CNFN, ATAD3B, MISP, UBE2S, PISD, AMH, LRFN1, MNX1, TMEM222, IGFL1P1, FAM90A25P,
DCAF4, SACK1B, NBEAP3, TSEN54, IRAK1, ENDOU, RIPPLY2, GAD1, HNF4G, DDX28, HRAS, BTC, BUD23, SPATA2L, C10orf55, ADGRB1, RASSF7, CLPTM1L, BP-2171C21.4, RPS19BP1, GPRIN1, SLC2A4RG, ACOT2, UCN2, MT1JP,
DRC10, ENO1, STK11IP, LARGE2, DMKN, GPX4, USP43, FBXO2, BCL2L12, TP73, IDH3B, DEF8, SIRT7, NDUFS3, PDF, ROPN1L, DDX51, MIIP, NMU, TSR2, C1orf159, TOMM40, GLTPD2, RALY, TRAIP,
NUAK2, UGT2B7, AIMP2, RECQL4, RRP12, CCNE1, EXOSC5, KRT16, TMUB1, KREMEN2, HMGB2P1, SLC25A39, AATF, KCNH3, MFSD12, NSFL1C, SPDEF, FAM174C, INSM2, CDK5R2, GSS, LY6K, RHOV, NRG2, C1QL1
